Gene set: 19286929-SuppTable2o
Species: Homo sapiens
Database: Harmonizome dataset GeneSigDB Published Gene Signatures
Study: PMID:19286929
Link: http://genesigdb.org/genesigdb/signaturedetail.jsp?signatureId=19286929-SuppTable2o
Set type: PubMedID
Association: gene-PubMedID associations by PubMedID of publication reporting gene signature
Measurement: association by data aggregation

Genes (11):
DNAJC28, HSPA2, DNAJB1, HSPE1, HSPA1B, DNAJC13, HSPA4, HSPB2, HSPA12B, HSPA1A, DNAJB4
